# Klf7 (Kruppel-like transcription factor 7 (ubiquitous))

Organism: Mus musculus
Source: TFLink, small- and large-scale evidence

Targets (1):
Ntrk1
